Organism: Rattus norvegicus
Source: Gene Ontology annotations
Aspect: molecular function
Evidence codes: IDA direct assay; IEA electronic annotation; IPI physical interaction; ISO sequence orthology

Genes annotated directly (4):
- Gsta1 (glutathione S-transferase alpha 1): enables, IDA PMID:17197701
- Gsta2 (glutathione S-transferase alpha 2): enables, IPI with dinitrosyl-iron complex PMID:17197701
- Gsta5 (glutathione S-transferase alpha 5): enables, IPI with dinitrosyl-iron complex PMID:17197701
- Gstp1 (glutathione S-transferase pi 1): enables, IEA; ISO

GO term: dinitrosyl-iron complex binding
Binding to a dinitrosyl-iron complex. Nitric oxide (NO) is stored as dinitrosyl-iron complexes, which form spontaneously from Glutathione (GSH), S-nitrosoglutathione, and trace amounts of ferrous ions, or by reaction of iron-sulfur centers with NO.
Identifier: GO:0035731
Synonyms: dinitrosyl-diglutathionyl-iron complex binding; DNDGIC binding; DNIC binding
Parent terms: is a metal cluster binding
